regulation of meiotic nuclear division (GO:0040020)
Caenorhabditis elegans, WormEnrichr library GO Biological Process GeneRIF

Set type: genes linked to the term through PubMed papers that mention both

Genes (52):
- capg-1 (Condensin complex subunit capg-1)
- cdc-48.1 (Transitional endoplasmic reticulum ATPase homolog 1)
- cdk-2 (Cyclin-dependent kinase 2;cyclin-dependent kinase)
- cep-1 (Transcription factor cep-1)
- cgh-1 (ATP-dependent RNA helicase cgh-1)
- com-1 (DNA endonuclease activator Ctp1 C-terminal domain-containing protein)
- cul-2 (Cullin-2)
- cye-1 (G1/S-specific cyclin-E)
- egg-3 (Protein tyrosine phosphatase-like protein egg-3)
- egrh-1 (Early growth response factor homolog 1)
- etc-1 (E3 ubiquitin-protein ligase etc-1)
- F47G4.4 (WD_REPEATS_REGION domain-containing protein)
- fbf-1 (Fem-3 mRNA-binding factor 1)
- fbf-2 (Fem-3 mRNA-binding factor 2)
- fog-2 (F-box domain-containing protein)
- fzy-1 (WD repeat-containing protein fzy-1)
- gld-1 (Female germline-specific tumor suppressor gld-1)
- gld-2 (Poly(A) RNA polymerase gld-2;polynucleotide adenylyltransferase)
- gld-4 (Poly(A) RNA polymerase gld-4)
- glp-1 (glp-1/Notch intracellular domain)
- ham-3 (SWI/SNF chromatin-remodeling accessory subunit 1)
- him-5 (High Incidence of Males (increased X chromosome loss))
- him-6 (RecQ-like DNA helicase blm-1)
- ify-1 (Securin-like protein)
- kin-18 (Serine/threonine-protein kinase SULU)
- lem-3 (Ankyrin repeat and LEM domain-containing protein 1 homolog)
- lin-41 (Protein lin-41)
- mei-1 (Meiotic spindle formation protein mei-1)
- mes-4 (Histone-lysine N-methyltransferase mes-4)
- mpk-1 (Mitogen-activated protein kinase mpk-1)
- mus-81 (Crossover junction endonuclease MUS81)
- oma-1 (CCCH-type zinc finger protein oma-1)
- oma-2 (CCCH-type zinc finger protein oma-2)
- pam-1 (Puromycin-sensitive aminopeptidase)
- pgl-1 (Guanyl-specific ribonuclease pgl-1)
- plk-1 (Serine/threonine-protein kinase plk-1)
- puf-8 (PUM-HD domain-containing protein)
- sacy-1 (RNA helicase)
- scc-3 (Cohesin subunit scc-3)
- slx-1 (Structure-specific endonuclease subunit SLX1 homolog)
- smc-5 (Structural maintenance of chromosomes protein 5)
- smc-6 (Structural maintenance of chromosomes protein 6 homolog smc-6)
- spr-5 (Lysine-specific histone demethylase 1)
- swsn-2.2 (SWI/SNF chromatin-remodeling accessory subunit 2)
- tcc-1 (Ribosome-binding protein 1)
- tim-1 (Protein timeless homolog)
- ubc-18 (Ubiquitin-conjugating enzyme E2 ubc-18)
- uri-1 (Unconventional prefoldin RPB5 interactor)
- wapl-1 (WAPL domain-containing protein;Wings apart-like protein homolog 1)
- zyg-1 (putative serine/threonine-protein kinase zyg-1)
- zyg-11 (Early embryogenesis protein zyg-11)
- zyg-9 (Zygote defective protein 9)
